histone kinase activity (GO:0035173)
Homo sapiens, miEAA, GO Annotations indirect mature

microRNAs (139):
- hsa-miR-1296-5p
- hsa-miR-3161
- hsa-miR-4670-3p
- hsa-miR-2909
- hsa-miR-4505
- hsa-miR-548as-3p
- hsa-miR-3158-3p
- hsa-miR-500b-5p
- hsa-miR-660-5p
- hsa-miR-765
- hsa-miR-301b-5p
- hsa-miR-6754-5p
- hsa-miR-100-5p
- hsa-miR-766-5p
- hsa-miR-3150b-3p
- hsa-miR-6838-5p
- hsa-miR-532-3p
- hsa-miR-6859-5p
- hsa-miR-495-3p
- hsa-miR-892b
- hsa-miR-4492
- hsa-miR-524-5p
- hsa-miR-7977
- hsa-miR-205-5p
- hsa-miR-6800-5p
- hsa-miR-4256
- hsa-miR-31-5p
- hsa-miR-4270
- hsa-miR-622
- hsa-miR-4468
- hsa-miR-6757-3p
- hsa-miR-4441
- hsa-miR-4714-5p
- hsa-miR-6507-5p
- hsa-miR-195-5p
- hsa-miR-3664-5p
- hsa-miR-26b-5p
- hsa-miR-762
- hsa-miR-590-3p
- hsa-miR-4772-5p
- hsa-miR-3189-3p
- hsa-miR-3617-5p
- hsa-miR-4446-3p
- hsa-miR-15a-5p
- hsa-miR-885-5p
- hsa-miR-638
- hsa-miR-10b-5p
- hsa-miR-4257
- hsa-miR-2681-5p
- hsa-miR-345-3p
- hsa-miR-3916
- hsa-miR-5787
- hsa-miR-6802-5p
- hsa-miR-186-3p
- hsa-miR-8071
- hsa-miR-103a-3p
- hsa-miR-302a-3p
- hsa-miR-20b-5p
- hsa-miR-6894-5p
- hsa-miR-150-5p
- hsa-miR-4713-5p
- hsa-miR-5001-5p
- hsa-miR-30b-5p
- hsa-miR-6847-5p
- hsa-miR-4705
- hsa-miR-107
- hsa-miR-211-3p
- hsa-miR-769-3p
- hsa-miR-212-5p
- hsa-miR-514a-5p
- hsa-miR-5186
- hsa-miR-641
- hsa-miR-5585-5p
- hsa-miR-376a-3p
- hsa-miR-7157-5p
- hsa-miR-372-3p
- hsa-miR-6849-3p
- hsa-miR-7154-3p
- hsa-miR-1295b-3p
- hsa-miR-4498
- hsa-miR-155-5p
- hsa-miR-497-5p
- hsa-miR-21-5p
- hsa-miR-5088-5p
- hsa-miR-4784
- hsa-miR-3910
- hsa-miR-29a-3p
- hsa-let-7a-5p
- hsa-miR-4731-5p
- hsa-miR-302d-3p
- hsa-miR-362-5p
- hsa-miR-548at-3p
- hsa-miR-4747-3p
- hsa-miR-548aa
- hsa-miR-6804-5p
- hsa-miR-4310
- hsa-miR-556-3p
- hsa-miR-24-3p
- hsa-miR-505-5p
- hsa-miR-548ap-3p
- hsa-miR-5688
- hsa-miR-23b-3p
- hsa-miR-301a-5p
- hsa-miR-935
- hsa-miR-423-3p
- hsa-miR-2116-3p
- hsa-miR-223-3p
- hsa-miR-488-5p
- hsa-miR-450b-3p
- hsa-let-7b-5p
- hsa-miR-5582-5p
- hsa-miR-4290
- hsa-miR-16-5p
- hsa-miR-30a-5p
- hsa-miR-6856-3p
- hsa-miR-599
- hsa-miR-663a
- hsa-miR-5591-3p
- hsa-miR-7976
- hsa-miR-200c-3p
- hsa-let-7c-5p
- hsa-miR-15b-5p
- hsa-miR-410-3p
- hsa-miR-302b-3p
- hsa-miR-2053
- hsa-miR-1277-5p
- hsa-let-7e-5p
- hsa-miR-124-3p
- hsa-miR-6779-3p
- hsa-miR-548ay-3p
- hsa-miR-548t-3p
- hsa-let-7f-5p
- hsa-miR-6872-3p
- hsa-miR-4750-3p
- hsa-miR-361-5p
- hsa-miR-193b-3p
- hsa-miR-92a-3p
- hsa-miR-424-5p
- hsa-miR-3125
